Organism: Mus musculus
Source: miEAA, GO Annotations indirect mature

microRNAs (38):
mmu-miR-425-5p mmu-let-7b-5p mmu-miR-466d-5p mmu-miR-26a-5p mmu-miR-9-5p mmu-miR-541-5p mmu-miR-466a-5p mmu-miR-466e-3p mmu-miR-466a-3p mmu-miR-1187 mmu-miR-467f mmu-miR-466p-5p mmu-miR-15a-5p mmu-miR-340-5p mmu-miR-149-5p mmu-miR-34b-5p mmu-miR-297a-5p mmu-miR-129-1-3p mmu-miR-466d-3p mmu-miR-466i-5p mmu-miR-5116 mmu-miR-30e-5p mmu-miR-466f-3p mmu-miR-297b-3p mmu-miR-223-3p
mmu-miR-466k mmu-miR-669f-3p mmu-miR-467g mmu-miR-24-3p mmu-miR-129-2-3p mmu-miR-466n-3p mmu-miR-669m-3p mmu-miR-466e-5p mmu-miR-17-5p mmu-miR-1197-3p mmu-miR-883b-5p mmu-miR-451a mmu-miR-466l-5p

microRNA set: sodium channel complex (GO:0034706)
